smc5-smc6 complex
Homo sapiens, Harmonizome dataset COMPARTMENTS Text-mining Protein Localization Evidence Scores

A conserved complex that contains a heterodimer of SMC proteins (Smc5p and Smc6p, or homologs thereof) and several other proteins, and is involved in DNA repair and maintaining cell cycle arrest following DNA damage. In S. cerevisiae, this is an octameric complex called Mms21-Smc5-Smc6 complex, with at least five of its subunits conserved in fission yeast and humans. (Gene Ontology, GO_0030915)

Set type: cellular component
Association: protein-cellular component associations from automated text-mining of biomedical literature
Measurement: association by text-mining

Genes (18):
SMC6, SMC5, NSMCE2, RAD52, UBE2V2, SLX4, FANCM, RNF31, NIPBL, UBE2N, SPO11, CARS1, RAD21, ESPL1, ATR, MRE11, CHEK1, SMC2
